hsa-miR-875-5p
Homo sapiens, ENCORI (starBase), predicted sites supported by Argonaute CLIP-seq

Targets (813):
AASDHPPT, ABCA5, ABCE1, ABHD6, ABI3BP, ABL2, AC010323.1, AC012254.2, AC126283.1, ACSL4, ACTR1A, ACVR2A, ACVR2B, ADAMTS4, ADAT1, ADGRL2, ADPGK, ADRA2A, AHR, AIF1L, AKIRIN1, AKTIP, AL591806.2, ALCAM, ALG10B,
AMMECR1, AMPD2, ANGPT2, ANKLE2, ANKS1A, ANO5, AP000356.5, APH1A, APOL6, APOLD1, AQP3, ARF3, ARHGAP19, ARHGAP21, ARHGAP5, ARHGEF12, ARID2, ARID4A, ARL1, ARL13B, ARPP19, ARSK, ASH1L, ATAD2B, ATL2,
ATP11B, ATP11C, ATP2A2, ATP2B1, ATP8A1, ATP8B1, ATRX, BACH1, BAZ1A, BCL11A, BCL2L1, BCL2L2, BDKRB2, BLOC1S5, BLOC1S5-TXNDC5, BLTP2, BLTP3A, BMPR2, BNIP3L, BOD1, BPNT2, BRD1, BRMS1L, BROX, BSN,
BTBD1, BTF3L4, BTRC, BUB1B, BZW1, C19orf12, C1orf21, C1QTNF6, C6orf120, C6orf62, CADM2, CALCOCO1, CALD1, CALU, CAMK2A, CAPZA1, CARD8, CBL, CCDC112, CCDC68, CCDC71L, CCDC85A, CCN1, CCNY, CD109,
CD59, CD93, CDC42, CDC42EP1, CDC42SE2, CDC5L, CDC73, CDCA7, CDH4, CDK6, CDKN2AIP, CDV3, CEBPG, CECR2, CENPF, CENPU, CEP78, CERS6, CFL2, CHD7, CHKA, CHORDC1, CHST15, CHSY1, CIBAR1,
CLCN5, CLDN11, CLDN12, CLIC4, CLIP1, CLIP4, CLN6, CLOCK, CMTM8, CMTR1, CNOT6, CNPPD1, CNRIP1, CNTN1, COL5A2, COPB1, COPB2, COPS7A, CPD, CPEB2, CPLX2, CRYBG3, CSF1, CSNK1A1, CSNK1G2,
CSNK1G3, CTDSPL2, CTNNA1, CTNNA2, CTNNB1, CTTN, CUL4A, CUL4B, CUL5, CYBB, CYBRD1, CYP1B1, CYP4V2, DAZAP2, DCAF7, DCLK1, DCP2, DDX17, DDX3X, DDX50, DEGS1, DEK, DENND5B, DHCR24, DHX36,
DKK3, DNMT3A, DOCK5, DPP8, DPYSL2, DSTYK, DUSP5, DYRK1A, E2F2, E2F7, ECHDC1, ECI1, EDC3, EDC4, EDEM3, EFCAB14, EGFR, EGLN2, EI24, EIF1AX, EIF2S1, EIF3F, EIF4EBP2, ELF2, ELK3,
ELK4, ELL2, ELMOD2, EML4, ENAH, ENPP5, ENSA, EPAS1, EPB41L4B, ERAP1, ERO1A, ESYT2, F11R, FADS1, FAM162A, FAM168B, FAM199X, FAM234B, FAM76B, FAM8A1, FAM91A1, FAR1, FAT3, FBLN1, FBXL3,
FBXO33, FEM1B, FGA, FGF12, FGFR1OP2, FKBP1A, FLCN, FMNL2, FNDC3B, FOXK2, FOXN2, FOXO1, FOXQ1, FRA10AC1, FRK, FUT1, FYTTD1, FZD4, G3BP2, GABRA1, GAPVD1, GATA6, GATM, GCLM, GDAP2,
GIT2, GLCE, GM2A, GMFB, GNA13, GNAQ, GNG12, GNPTAB, GOLGA7, GOLM1, GOLM2, GPAM, GPAT3, GPATCH2, GPATCH2L, GPCPD1, GPR63, GRB10, GRIN2A, GSE1, GSTK1, H6PD, HAUS6, HDGFL3, HDHD2,
HECTD2, HECTD4, HELLS, HEY1, HGF, HIPK2, HIPK3, HK2, HLTF, HMGA2, HMGB3, HMGCS1, HMGXB4, HNRNPAB, HNRNPD, HNRNPDL, HNRNPH1, HNRNPH3, HOOK3, HOXA9, HPS4, HS2ST1, HS3ST1, HS6ST2, HSPA13,
HSPA2, HSPA4, HYCC2, IBA57, ICAM1, IGF2BP1, IGF2BP3, IL6ST, ILF3, ING3, INHBA, INSIG2, IRAK2, IRF2BP2, IRF2BPL, IRF4, ITGA1, ITGA2, ITGA4, ITGAV, ITPRID2, JCHAIN, KBTBD8, KCNH8, KCTD10,
KDM1B, KDM5A, KDM5C, KIAA0040, KIF3C, KLF9, KMT2D, KMT2E, KMT5A, KNL1, LAMC1, LAMP2, LANCL1, LARP4, LASP1, LDLRAD4, LGALSL, LIMA1, LIMS1, LIN28B, LIN7C, LIPA, LMAN1, LONRF2, LPP,
LRPPRC, LRRC20, LRRC58, LRRTM4, LSM8, LUC7L3, LUZP1, LY75, LYRM2, LYSMD3, MACO1, MAGT1, MALT1, MAN1A1, MANF, MAP3K2, MAP3K21, MARCHF6, MARS2, MB, MCF2L2, MCL1, MCM4, MDM4, MED1,
MED23, MED6, MEF2C, MEGF9, MET, METTL3, MFAP3, MFF, MFSD8, MGAT4A, MIDEAS, MIER1, MIS12, MKLN1, MLLT11, MLX, MMGT1, MOCS2, MPLKIP, MRPL44, MRPS10, MSANTD4, MSH6, MSL1, MTDH,
MTF2, MTUS1, MTX3, MUL1, MYADM, MYLIP, NAMPT, NANP, NAPEPLD, NBR1, NCAM1, NCK1, NCOA2, NDUFA7, NDUFS2, NEBL, NEDD4L, NEGR1, NFIA, NFKB1, NFYB, NHLRC3, NIN, NKTR, NME6,
NOTCH2, NQO1, NR1D2, NR3C1, NREP, NRP2, NSD2, NT5E, NTRK2, NUDT15, NUDT16, NUP50, OCRL, OGA, OGT, OLR1, ORMDL1, OSBP, OSBPL2, OTUD4, OXR1, P3H3, PACSIN1, PAK2, PALLD,
PALM2AKAP2, PANK3, PAPOLG, PASK, PBRM1, PCDH7, PCDHB13, PCGF5, PCNP, PCNX1, PCTP, PDCD6IP, PDCL, PDE7A, PDGFC, PDLIM5, PDPR, PDXK, PDZD2, PEA15, PEAR1, PEG10, PEX19, PFN2, PGAP2,
PGM2L1, PGR, PHC3, PHF2, PHTF2, PI15, PIGS, PIK3R1, PIKFYVE, PIM3, PIP4K2B, PITPNA, PLA2G12A, PLAT, PLCB1, PLEKHB2, PLOD2, PLS3, PM20D2, PMP2, PNRC1, PNRC2, POGLUT3, POLR2M, PPP1CB,
PPP1R12C, PPP2R3A, PPP2R5D, PPP6R2, PREPL, PRICKLE2, PRKAA2, PRKAG2, PRKCE, PRKCI, PRKG1, PRPF38B, PSMD11, PTAR1, PTGER4, PTN, PTPN11, PTPN12, PWWP2A, QKI, RAB11FIP1, RAB11FIP2, RAB22A, RAB23, RAB4B-EGLN2,
RAB5A, RAB5B, RAD23B, RAPH1, RAVER2, RB1, RBBP9, RBM12, RBM25, RBM33, RBM38, RBM7, RBSN, RC3H1, RCAN1, RCOR1, RDX, REEP3, REEP5, RETREG3, REV1, REV3L, RFC1, RFK, RFX7,
RGS5, RHOU, RIOK3, RIT1, RMND5A, RNF11, RNF115, RNF138, RNF139, RNF2, RNF217, RNF34, RNF38, RNF6, RNPEP, ROBO4, RPS27L, RPS6KA3, RRAGA, RRAGD, RREB1, RRP1B, RTF1, RTL10, RTL8A,
RTL8B, RTL8C, RUNX1, RUNX1T1, SAMD12, SASH1, SATB2, SCAF8, SCAMP1, SCML1, SEC23B, SEC24D, SECISBP2L, SEH1L, SEL1L, SELENON, SELENOS, SEMA3C, SEMA6D, SEPTIN2, SEPTIN3, SERBP1, SERINC3, SERTAD2, SETD5,
SETD7, SFMBT1, SFT2D3, SFXN3, SGIP1, SGPL1, SGPP1, SH2B3, SH3BP4, SH3BP5L, SH3GLB1, SH3YL1, SLC17A9, SLC1A2, SLC20A1, SLC25A36, SLC2A13, SLC2A3, SLC31A1, SLC35D4, SLC38A1, SLC39A10, SLC39A14, SLC44A1, SLC4A7,
SLC5A3, SLC71A2, SLC7A11, SLITRK4, SMAD9, SMC1A, SMC5, SMIM13, SMIM14, SMIM8, SMU1, SMURF2, SNRPD3, SNTB2, SNX1, SNX10, SNX30, SOAT1, SOCS3, SOCS4, SORBS1, SOX11, SOX5, SOX7, SP2,
SPCS3, SPIRE1, SPRTN, SPRY4, SPTLC1, SRPK2, SRSF10, SRSF2, SRSF3, SRSF4, SRSF7, SRSF8, SSX2IP, STAG2, STARD4, STEAP2, STK24, STK4, STX12, STYX, SUMO3, SUZ12, SV2A, SWAP70, SYAP1,
SYNE2, SYNJ2BP, SYPL1, SYT11, TAF3, TANC1, TANC2, TAOK1, TAOK3, TATDN3, TBCC, TBL1XR1, TCAF1, TCAIM, TCEAL3, TDG, TEAD1, TES, TFAM, THBD, THSD4, TIMP2, TIRAP, TLE5, TMEM106B,
TMEM123, TMEM167A, TMEM168, TMEM170A, TMEM170B, TMEM196, TMEM201, TMEM263, TMEM38B, TMEM41B, TMEM65, TMOD2, TMX1, TMX3, TNPO1, TNRC6A, TNRC6B, TOB2, TOR1AIP1, TOR1AIP2, TPD52, TPP2, TRAP1, TRIM2, TRIM23,
TRIM33, TRIM8, TRPM7, TRUB1, TTC28, TTC3, TUBB2A, TUSC2, TVP23B, TWSG1, TXNDC5, TXNRD1, TYW5, UBA2, UBE2E1, UBE2K, UBE2V2, UBE2W, UBN2, UBR5, UBXN7, UCHL5, UHMK1, UNC119B, UNK,
USF2, USP1, USP12, USP14, USP25, USP31, USP40, USP54, UTP23, UTRN, VAMP3, VAMP4, VAPA, VEZF1, VGLL4, VIM, VKORC1L1, VMA21, VMP1, WDFY2, WEE1, WSB2, WWP1, XBP1, XPOT,
YIPF6, YPEL5, YTHDF3, ZBED6, ZBTB10, ZBTB20, ZBTB21, ZBTB33, ZBTB39, ZBTB7B, ZC3H11A, ZC3H12C, ZC3H7B, ZCCHC2, ZCCHC8, ZFAND5, ZFHX3, ZFP91, ZFX, ZMIZ1, ZMYM2, ZMYND11, ZNF106, ZNF107, ZNF12,
ZNF24, ZNF267, ZNF273, ZNF333, ZNF507, ZNF587, ZNF652, ZNF74, ZNF770, ZNF792, ZNF814, ZNFX1, ZSWIM6
